# Plasma cell, Sciatic nerve

Organism: Mus musculus
Source: CellMarker 2.0
Tissue: Sciatic nerve
Condition: normal

Marker genes (4):
- Cd79a (CD79A antigen (immunoglobulin-associated alpha)): experiment (PMID 35058362)
- Prdm1 (PR domain containing 1, with ZNF domain): experiment (PMID 35058362)
- Xbp1 (X-box binding protein 1): experiment (PMID 35058362)
- Tnfrsf17 (tumor necrosis factor receptor superfamily, member 17): experiment (PMID 35058362)

Cell Ontology: CL:0000786
Papers: Pathogenic TNF-α drives peripheral nerve inflammation in an Aire-deficient model of autoimmunity. Proceedings of the National Academy of Sciences of the United States of America 2022 (PMID 35058362)
